chromatin binding
Xenopus tropicalis, Gene Ontology annotations

Binding to chromatin, the network of fibers of DNA, protein, and sometimes RNA, that make up the chromosomes of the eukaryotic nucleus during interphase.

Identifier: GO:0003682
Parent terms: is a binding
Child terms with annotated genes: chromatin DNA binding (29); nucleosome binding (24); promoter-specific chromatin binding (18)
Aspect: molecular function
Evidence codes: IBA biological aspect of ancestor; IEA electronic annotation; ISO sequence orthology; ISS sequence or structural similarity

Genes annotated directly (10):
- mcmbp (minichromosome maintenance complex binding protein): enables, ISS (happens during mitotic S phase); IBA
- foxo1 (forkhead box O1): enables, ISS PMID:22510882
- lrwd1 (leucine-rich repeats and WD repeat domain containing 1): enables, ISS; IBA
- hmgn1 (high mobility group nucleosome binding domain 1): enables, ISO (occurs in chromatin) PMID:31936777
- msl1 (male-specific lethal 1 homolog): contributes to, IBA
- pclaf (PCNA clamp associated factor): enables, ISS; IBA
- rnf168 (ring finger protein 168, E3 ubiquitin protein ligase): enables, ISS; IEA
- wac (WW domain containing adaptor with coiled-coil): enables, ISS; IBA
- mcm4 (minichromosome maintenance complex component 4): contributes to, ISS | enables, IEA
- kdm8 (lysine (K)-specific demethylase 8): enables, ISS; IEA; IBA

Genes annotated directly: enables, IEA (18):
ash1l, atoh1, bahcc1, bcl6, dnmt1, dppa2, glyr1, hnrnpu, kat5, klf3, mta1, mta2, nkap, orc1, rere, rnf8, tnrc18, topbp1

Genes annotated directly: enables, IEA; IBA (5):
kdm1a bahd1 klhdc3 pbrm1 cramp1

Genes annotated directly: enables, ISS (8):
- hdac3 (histone deacetylase 3)
- pbx2 (pre-B-cell leukemia homeobox 2)
- bap1 (BRCA1 associated deubiquitinase 1)
- ddx1 (DEAD/H-box helicase 1)
- dnajc2 (DnaJ heat shock protein family (Hsp40) member C2)
- prkcb (protein kinase C beta)
- fmr1 (fragile X messenger ribonucleoprotein 1)
- ikzf5 (IKAROS family zinc finger 5)

Genes annotated directly: contributes to, ISS (4):
- mcm2 (minichromosome maintenance complex component 2)
- mcm5 (minichromosome maintenance complex component 5)
- mcm6.2 (minichromosome maintenance complex component 6 gene 2)
- mcm7 (minichromosome maintenance complex component 7)

Genes annotated directly: enables, IBA (93):
- actl6a (actin like 6A)
- actl6b (actin like 6B)
- ankfy1 (ankyrin repeat and FYVE domain containing 1)
- asxl1 (ASXL transcriptional regulator 1)
- asxl2 (ASXL transcriptional regulator 2)
- asxl3 (ASXL transcriptional regulator 3)
- atad2 (ATPase family, AAA domain containing 2)
- atad2b (ATPase family, AAA domain containing 2B)
- atxn1l (ataxin 1-like)
- cbx1 (chromobox 1)
- cbx3 (chromobox 3)
- cbx6 (chromobox 6)
- cbx8 (chromobox 8)
- cdc45 (cell division cycle 45)
- cenps (centromere protein S)
- cgas (cyclic GMP-AMP synthase)
- chd1 (chromodomain helicase DNA binding protein 1)
- chd2 (chromodomain helicase DNA binding protein 2)
- chd3 (chromodomain helicase DNA binding protein 3)
- chd4 (chromodomain helicase DNA binding protein 4)
- chd5 (chromodomain helicase DNA binding protein 5)
- chd6 (chromodomain helicase DNA binding protein 6)
- chd7 (chromodomain helicase DNA binding protein 7)
- chd9 (chromodomain helicase DNA binding protein 9)
- eny2 (enhancer of yellow 2 homolog)
- ep400 (E1A binding protein p400)
- ezh1 (enhancer of zeste 1 polycomb repressive complex 2 subunit)
- ezh2 (enhancer of zeste 2 polycomb repressive complex 2 subunit)
- faap24 (FA core complex associated protein 24)
- hells (helicase, lymphoid specific)
- hmgn2 (high mobility group nucleosomal binding domain 2)
- ing5 (inhibitor of growth family member 5)
- kat6a (K(lysine) acetyltransferase 6A)
- kat7 (lysine acetyltransferase 7)
- l3mbtl1 (L3MBTL1, histone methyl-lysine binding protein)
- l3mbtl2 (L3MBTL2, polycomb repressive complex 1 subunit)
- l3mbtl3 (L3MBTL3, histone methyl-lysine binding protein)
- LOC100145162 (E1A-binding protein p400)
- LOC100486631 (cohesin subunit SA-2)
- LOC100495408
- mbd5 (methyl-CpG binding domain protein 5)
- mbd6 (methyl-CpG binding domain protein 6)
- mecp2 (methyl-CpG binding protein 2)
- men1 (menin 1)
- mllt1 (MLLT1 super elongation complex subunit)
- mllt3 (MLLT3 super elongation complex subunit)
- mphosph8 (M-phase phosphoprotein 8)
- mtf2 (metal response element binding transcription factor 2)
- nap1l1 (nucleosome assembly protein 1 like 1)
- nap1l4 (nucleosome assembly protein 1like 4)
- ncaph (non-SMC condensin I complex subunit H)
- ncaph2 (non-SMC condensin II complex subunit H2)
- nipbl (NIPBL, cohesin loading factor)
- noc3l (NOC3-like DNA replication regulator)
- npm1 (nucleophosmin (nucleolar phosphoprotein B23, numatrin))
- npm2 (nucleophosmin/nucleoplasmin 2)
- npm3 (nucleophosmin/nucleoplasmin 3)
- paf1 (PAF1 homolog, Paf1/RNA polymerase II complex component)
- phc1 (polyhomeotic homolog 1)
- phc2 (polyhomeotic homolog 2)
- phc3 (polyhomeotic homolog 3)
- phf1 (PHD finger protein 1)
- phf13 (PHD finger protein 13)
- pola1 (polymerase (DNA directed), alpha 1, catalytic subunit)
- psmd5 (proteasome 26S subunit, non-ATPase 5)
- rad21 (RAD21 cohesin complex component)
- rec8 (REC8 meiotic recombination protein)
- ring1 (ring finger protein 1)
- rnf2 (ring finger protein 2)
- samd7 (sterile alpha motif domain containing 7)
- scmh1 (Scm polycomb group protein homolog 1)
- scml2 (Scm polycomb group protein like 2)
- scml4 (Scm polycomb group protein like 4)
- set (SET nuclear proto-oncogene)
- sfmbt1 (Scm like with four mbt domains 1)
- sfmbt2 (Scm like with four mbt domains 2)
- smarca1 (SNF2 related chromatin remodeling ATPase 1)
- smarca2 (SWI/SNF related BAF chromatin remodeling complex subunit ATPase 2)
- smarca4 (SWI/SNF related BAF chromatin remodeling complex subunit ATPase 4)
- smarca5 (SNF2 related chromatin remodeling ATPase 5)
- smarcad1 (SNF2 related chromatin remodeling ATPase with DExD box 1)
- stag2 (STAG2 cohesin complex component)
- stag3 (STAG3 cohesin complex component)
- stpg4 (sperm-tail PG-rich repeat containing 4)
- tada2a (transcriptional adaptor 2A)
- tada2b (transcriptional adaptor 2B)
- taf2 (TATA-box binding protein associated factor 2)
- tasor (transcription activation suppressor)
- tspyl2 (TSPY-like 2)
- ttf1 (transcription termination factor, RNA polymerase I)
- uri1 (URI1 prefoldin-like chaperone)
- wdhd1 (WD repeat and HMG-box DNA binding protein 1)
- wdr82 (WD repeat domain 82)

Further genes annotated to more specific terms (57):
- ssrp1 (structure specific recognition protein 1)
- kdm6a (lysine demethylase 6A)
- wbp2nl (WBP2 N-terminal like)
- hira (histone cell cycle regulator)
- sbno1 (strawberry notch homolog 1)
- kdm3b (lysine (K)-specific demethylase 3B)
- msl3 (MSL complex subunit 3)
- mllt6 (MLLT6, PHD finger containing)
- crebbp (CREB binding protein)
- znhit1 (zinc finger, HIT-type containing 1)
- tp53 (tumor protein p53)
- actr6 (ARP6 actin related protein 6 homolog)
- tp63 (tumor protein p63)
- ep300 (E1A binding protein p300)
- suz12 (SUZ12, polycomb repressive complex 2 subunit)
- bmi1 (BMI1 proto-oncogene, polycomb ring finger)
- tp73 (tumor protein p73)
- kdm6b (lysine (K)-specific demethylase 6B)
- arid1b (AT-rich interaction domain 1B)
- eed (embryonic ectoderm development)
- setdb1 (SET domain bifurcated 1)
- gtf2b (general transcription factor 2B)
- insm1 (insulinoma associated 1)
- sbno2 (strawberry notch homolog 2)
- sap30l (SAP30-like)
- macroh2a1 (macroH2A.1 histone)
- morf4l1 (mortality factor 4 like 1)
- wbp2 (WW domain binding protein 2)
- pcgf1 (polycomb group ring finger 1)
- TGas113e22.1
- jmjd1c (jumonji domain containing 1C)
- supt6h (SPT6 homolog, histone chaperone)
- egr1 (early growth response 1)
- cabin1 (calcineurin binding protein 1)
- arid1a (AT-rich interaction domain 1A)
- lemd3 (LEM domain containing 3)
- dtl (denticleless E3 ubiquitin protein ligase homolog)
- pcgf2 (polycomb group ring finger 2)
- h3c13 (H3 clustered histone 13)
- kdm3a (lysine (K)-specific demethylase 3A)
- taf10 (TATA-box binding protein associated factor 10)
- tox3 (TOX high mobility group box family member 3)
- rnf169 (ring finger protein 169)
- mllt10 (MLLT10, histone lysine methyltransferase DOT1L cofactor)
- tox4 (TOX high mobility group box family member 4)
- tox2 (TOX high mobility group box family member 2)
- pole3 (polymerase (DNA directed), epsilon 3, accessory subunit)
- TGas081o10.1
- znf750 (zinc finger protein 750)
- wdr13 (WD repeat domain 13)
- supt16h (SPT16 homolog, facilitates chromatin remodeling subunit)
- rbl1 (retinoblastoma-like 1)
- macroh2a2 (macroH2A.2 histone)
- hp1bp3 (heterochromatin protein 1 binding protein 3)
- foxc2 (forkhead box C2)
- hmgn3 (high mobility group nucleosomal binding domain 3)
- tox (thymocyte selection associated high mobility group box)
